cell-cell junction organization
Homo sapiens, Gene Ontology annotations

A process that is carried out at the cellular level which results in the assembly, arrangement of constituent parts, or disassembly of a cell-cell junction. A cell-cell junction is a specialized region of connection between two cells.

Identifier: GO:0045216
Synonyms: cell-cell junction assembly and maintenance; cell-cell junction organisation; intercellular junction assembly and maintenance
Parent terms: is a cell junction organization
Child terms with annotated genes: desmosome organization (11); cell-cell junction assembly (111); adherens junction organization (52); cell-cell junction maintenance (22); tight junction organization (42); cell-cell junction disassembly (2)
Aspect: biological process
Evidence codes: IBA biological aspect of ancestor; IDA direct assay; IEA electronic annotation; IMP mutant phenotype; ISS sequence or structural similarity; NAS non-traceable author statement

Genes annotated directly (15):
- AJM1 (apical junction component 1 homolog): involved in, IEA; IBA
- CLDN1 (claudin 1): acts upstream of or within, IMP PMID:20164257
- CXADR (CXADR cell adhesion molecule): involved in, ISS
- GJA1 (gap junction protein alpha 1): involved in, IEA
- MARVELD2 (MARVEL domain containing 2): acts upstream of or within, IMP PMID:20164257
- MARVELD3 (MARVEL domain containing 3): acts upstream of or within, IMP PMID:20164257
- NLGN4X (neuroligin 4 X-linked): involved in, NAS PMID:11368788
- OCLN (occludin): acts upstream of or within, IMP PMID:20164257
- PKHD1 (PKHD1 ciliary IPT domain containing fibrocystin/polyductin): acts upstream of positive effect, ISS
- PRKCI (protein kinase C iota): involved in, IMP PMID:11257119
- SMAD3 (SMAD family member 3): involved in, IMP PMID:18505915
- TGFB1 (transforming growth factor beta 1): involved in, IDA PMID:18505915; IEA
- TGFB2 (transforming growth factor beta 2): involved in, IDA PMID:18505915; IEA
- TGFB3 (transforming growth factor beta 3): involved in, IDA PMID:18505915; IEA
- TJP1 (tight junction protein 1): involved in, IMP (occurs in microvascular endothelial cell) PMID:25753039; IBA

Genes annotated directly: involved in, IBA (5):
- CLDN7 (claudin 7)
- LIMS1 (LIM zinc finger domain containing 1)
- LIMS2 (LIM zinc finger domain containing 2)
- TJP2 (tight junction protein 2)
- TJP3 (tight junction protein 3)

Further genes annotated to more specific terms (131):
- CDH26 (cadherin 26)
- PLEKHA7 (pleckstrin homology domain containing A7)
- ESAM (endothelial cell adhesion molecule)
- DSG2 (desmoglein 2)
- FERMT2 (FERM domain containing kindlin 2)
- CDH24 (cadherin 24)
- JAM3 (junctional adhesion molecule 3)
- PIP5K1C (phosphatidylinositol-4-phosphate 5-kinase type 1 gamma)
- TLN1 (talin 1)
- PECAM1 (platelet and endothelial cell adhesion molecule 1)
- CDH19 (cadherin 19)
- GJD3 (gap junction protein delta 3)
- UGT8 (UDP glycosyltransferase 8)
- CSF1R (colony stimulating factor 1 receptor)
- JAK1 (Janus kinase 1)
- CLDN11 (claudin 11)
- MPP7 (MAGUK p55 scaffold protein 7)
- SMAD7 (SMAD family member 7)
- NR1H4 (nuclear receptor subfamily 1 group H member 4)
- FSCN1 (fascin actin-bundling protein 1)
- GJA5 (gap junction protein alpha 5)
- CD177 (CD177 molecule)
- DSG3 (desmoglein 3)
- VCL (vinculin)
- WHRN (whirlin)
- CDH2 (cadherin 2)
- CDH3 (cadherin 3)
- TRPV4 (transient receptor potential cation channel subfamily V member 4)
- INAVA (innate immunity activator)
- PRTN3 (proteinase 3)
- ANK2 (ankyrin 2)
- CDH8 (cadherin 8)
- SLC39A9 (solute carrier family 39 member 9)
- RHOC (ras homolog family member C)
- JUP (junction plakoglobin)
- EFNB2 (ephrin B2)
- CRB3 (crumbs cell polarity complex component 3)
- FER (FER tyrosine kinase)
- ADAM10 (ADAM metallopeptidase domain 10)
- POF1B (POF1B actin binding protein)
- CDH1 (cadherin 1)
- F2RL1 (F2R like trypsin receptor 1)
- GJB1 (gap junction protein beta 1)
- SNAI2 (snail family transcriptional repressor 2)
- CTNNB1 (catenin beta 1)
- CDH7 (cadherin 7)
- CDH6 (cadherin 6)
- CNTNAP1 (contactin associated protein 1)
- DSG1 (desmoglein 1)
- CDH13 (cadherin 13)
- FLOT1 (flotillin 1)
- GJC1 (gap junction protein gamma 1)
- PARD6B (par-6 family cell polarity regulator beta)
- ECT2 (epithelial cell transforming 2)
- CDH20 (cadherin 20)
- RAB13 (RAB13, member RAS oncogene family)
- PKP1 (plakophilin 1)
- EPHB2 (EPH receptor B2)
- CAMSAP3 (calmodulin regulated spectrin associated protein family member 3)
- LIM2 (lens intrinsic membrane protein 2)
- ABI2 (abl interactor 2)
- CDH17 (cadherin 17)
- OCEL1 (occludin/ELL domain containing 1)
- JAK2 (Janus kinase 2)
- CDHR3 (cadherin related family member 3)
- CDH4 (cadherin 4)
- PAK2 (p21 (RAC1) activated kinase 2)
- MICALL2 (MICAL like 2)
- CSK (C-terminal Src kinase)
- ZNF703 (zinc finger protein 703)
- PLEC (plectin)
- PTPRO (protein tyrosine phosphatase receptor type O)
- EPHA4 (EPH receptor A4)
- CLDN3 (claudin 3)
- CDH5 (cadherin 5)
- PRKCA (protein kinase C alpha)
- CTNNA1 (catenin alpha 1)
- CDH22 (cadherin 22)
- KIRREL1 (kirre like nephrin family adhesion molecule 1)
- MPDZ (multiple PDZ domain crumbs cell polarity complex component)
- AFDN (afadin, adherens junction formation factor)
- AMOT (angiomotin)
- HIPK1 (homeodomain interacting protein kinase 1)
- PKP2 (plakophilin 2)
- FBF1 (Fas binding factor 1)
- ILDR1 (immunoglobulin like domain containing receptor 1)
- PATJ (PATJ crumbs cell polarity complex component)
- RHOA (ras homolog family member A)
- LSR (lipolysis stimulated lipoprotein receptor)
- DLG1 (discs large MAGUK scaffold protein 1)
- EPB41L3 (erythrocyte membrane protein band 4.1 like 3)
- PKN2 (protein kinase N2)
- DSC1 (desmocollin 1)
- CDH15 (cadherin 15)
- CDH12 (cadherin 12)
- CDH9 (cadherin 9)
- PKP4 (plakophilin 4)
- TBCD (tubulin folding cofactor D)
- FLCN (folliculin)
- CLDN19 (claudin 19)
- MTSS1 (MTSS I-BAR domain containing 1)
- GJA4 (gap junction protein alpha 4)
- KIFC3 (kinesin family member C3)
- GJB2 (gap junction protein beta 2)
- ACTB (actin beta)
- F2R (coagulation factor II thrombin receptor)
- PDCD6IP (programmed cell death 6 interacting protein)
- NLGN2 (neuroligin 2)
- CD9 (CD9 molecule)
- NPHS1 (NPHS1 adhesion molecule, nephrin)
- DSP (desmoplakin)
- PKP3 (plakophilin 3)
- CLDN18 (claudin 18)
- RAMP2 (receptor activity modifying protein 2)
- CLDN9 (claudin 9)
- CLDN6 (claudin 6)
- FRMPD2 (FERM and PDZ domain containing 2)
- CDH18 (cadherin 18)
- CLDN5 (claudin 5)
- TLN2 (talin 2)
- GRHL2 (grainyhead like transcription factor 2)
- PARD3 (par-3 family cell polarity regulator)
- CDH11 (cadherin 11)
- APC (APC regulator of Wnt signaling pathway)
- PARD6A (par-6 family cell polarity regulator alpha)
- ACTG1 (actin gamma 1)
- GJB6 (gap junction protein beta 6)
- STRN (striatin)
- WDR1 (WD repeat domain 1)
- CDH10 (cadherin 10)
- ARL2 (ARF like GTPase 2)
